SOX4 (SRY-box transcription factor 4) (part 1 of 2)
Homo sapiens, TFLink, small- and large-scale evidence

Targets (6671):
A3GALT2, AAAS, AADAT, AAGAB, AAMDC, AAMP, AANAT, AAR2, AARS2, AARSD1, AASDH, AASDHPPT, ABAT, ABCA10, ABCA7, ABCB8, ABCB9, ABCC10, ABCC11, ABCC3, ABCC5, ABCC9, ABCD3, ABCE1, ABCF2,
ABCF3, ABCG1, ABHD11, ABHD14A, ABHD14A-ACY1, ABHD14B, ABHD16A, ABHD17B, ABHD17C, ABHD2, ABHD4, ABI1, ABI2, ABITRAM, ABL1, ABL2, ABLIM3, ABR, ABRAXAS2, ABT1, ABTB2, ABTB3, ACAA2, ACACB, ACAD11,
ACAD8, ACAD9, ACADM, ACADSB, ACADVL, ACAP3, ACAT1, ACBD4, ACBD5, ACCS, ACD, ACIN1, ACKR2, ACLY, ACO2, ACOT13, ACOT2, ACOT7, ACOT8, ACOX1, ACOX2, ACOX3, ACP2, ACSF2, ACSF3,
ACSS2, ACTA1, ACTB, ACTL6A, ACTMAP, ACTN1, ACTR1A, ACTR1B, ACTR3, ACTR3B, ACTR6, ACTR8, ACY1, ACYP2, ADAM10, ADAM15, ADAM22, ADAM23, ADAMTS10, ADAMTS15, ADAMTS3, ADAMTS5, ADAMTS7, ADAMTS9, ADAMTSL1,
ADAMTSL2, ADAMTSL5, ADAP2, ADAR, ADAT1, ADAT2, ADAT3, ADCK2, ADCY3, ADCY5, ADCY6, ADCY9, ADD3, ADGRA2, ADGRA3, ADGRB2, ADGRB3, ADGRE3, ADGRF2P, ADGRF4, ADGRG1, ADGRL1, ADGRL3, ADH5, ADHFE1,
ADISSP, ADK, ADNP, ADNP2, ADPGK, ADPRHL1, ADPRS, ADRM1, AEBP2, AFAP1, AFF1, AFG1L, AFG2A, AFMID, AFTPH, AGA, AGAP3, AGBL5, AGFG1, AGGF1, AGK, AGL, AGO1, AGO2, AGPAT1,
AGPS, AGRN, AGT, AGTR1, AHCTF1, AHCY, AHCYL1, AHCYL2, AHDC1, AHNAK, AHNAK2, AHR, AHSA1, AHSA2P, AIDA, AIF1L, AIFM2, AIMP1, AJUBA, AK2, AK3, AK8, AK9, AKAIN1, AKAP1,
AKAP10, AKAP11, AKAP13, AKAP17A, AKAP3, AKAP8L, AKIRIN2, AKNA, AKR1A1, AKR1B1, AKR1D1, AKR7A2, AKT1S1, AKT2, AKT3, AKTIP, ALAD, ALDH1A2, ALDH1L2, ALDH3B1, ALDH4A1, ALDH7A1, ALDH9A1, ALDOA, ALG10,
ALG10B, ALG14, ALG2, ALG3, ALG5, ALG9, ALKBH1, ALKBH2, ALKBH3, ALKBH5, ALKBH6, ALKBH7, ALKBH8, ALOXE3, ALPK2, AMBRA1, AMD1, AMMECR1, AMMECR1L, AMN1, AMOTL1, AMPD3, ANAPC10, ANAPC13, ANAPC5,
ANAPC7, ANG, ANGEL1, ANGEL2, ANK2, ANKAR, ANKEF1, ANKFY1, ANKHD1, ANKHD1-EIF4EBP3, ANKIB1, ANKLE2, ANKMY1, ANKMY2, ANKRD1, ANKRD10, ANKRD11, ANKRD12, ANKRD13A, ANKRD13C, ANKRD13C-DT, ANKRD13D, ANKRD17, ANKRD18B, ANKRD22,
ANKRD23, ANKRD24, ANKRD28, ANKRD31, ANKRD36, ANKRD36B, ANKRD37, ANKRD39, ANKRD42, ANKRD46, ANKRD50, ANKRD54, ANKRD6, ANKRD60, ANKRD65, ANKS1A, ANKUB1, ANKZF1, ANO6, ANO8, ANP32A, ANP32B, ANP32E, ANTKMT, ANTXR2,
ANXA11, ANXA2, ANXA4, AOPEP, AP1AR, AP1G1, AP1M1, AP1S1, AP2A1, AP2A2, AP2B1, AP2M1, AP2S1, AP3B1, AP3D1, AP3M1, AP3M2, AP3S1, AP3S2, AP4B1, AP4E1, AP4M1, AP5M1, AP5S1, AP5Z1,
APAF1, APBA2, APBA3, APBB1, APC, APC2, APEH, APEX1, APH1A, APH1B, API5, APIP, APLF, APMAP, APOBEC2, APOBEC3C, APOBEC3D, APOLD1, APP, APPBP2, APPL2, APTX, AQP1, AQP5, AQR,
ARAP1, ARF1, ARF3, ARF4, ARFGEF2, ARFRP1, ARHGAP1, ARHGAP11B, ARHGAP17, ARHGAP18, ARHGAP20, ARHGAP21, ARHGAP22, ARHGAP25, ARHGAP26, ARHGAP28, ARHGAP4, ARHGAP42, ARHGAP5, ARHGAP6, ARHGEF1, ARHGEF11, ARHGEF12, ARHGEF2, ARHGEF25,
ARHGEF33, ARHGEF37, ARHGEF7, ARHGEF9, ARID1A, ARID1B, ARID2, ARID3B, ARID4A, ARID4B, ARIH1, ARK2N, ARL1, ARL10, ARL14EP, ARL15, ARL16, ARL5A, ARL5B, ARL6IP1, ARL6IP5, ARL6IP6, ARL8B, ARMC1, ARMC2,
ARMCX4, ARMCX5, ARMH3, ARMH4, ARNT, ARPC1A, ARPC4, ARPC4-TTLL3, ARPIN, ARPIN-AP3S2, ARPP19, ARRDC3, ARRDC4, ARSA, ARSD, ARSG, ARSJ, ARSK, ARTN, ARVCF, ASAH2B, ASAP2, ASB3, ASB6, ASB7,
ASB8, ASCC2, ASCC3, ASF1A, ASF1B, ASH1L, ASIC3, ASNS, ASPH, ASPSCR1, ASS1, ASTN1, ASXL1, ASXL3, ATAD1, ATAD2, ATAD2B, ATAD3B, ATAD5, ATAT1, ATE1, ATF1, ATF3, ATF4, ATF5,
ATF6B, ATF7, ATF7-NPFF, ATF7IP, ATG10, ATG101, ATG12, ATG13, ATG14, ATG16L1, ATG16L2, ATG2A, ATG3, ATG4B, ATG5, ATG9A, ATIC, ATL1, ATL3, ATM, ATMIN, ATN1, ATOH8, ATOSB, ATP11A,
ATP11B, ATP11C, ATP13A3, ATP13A4, ATP1B3, ATP2B2, ATP2B4, ATP2C1, ATP5F1B, ATP5F1C, ATP5F1E, ATP5IF1, ATP5MC1, ATP5MC2, ATP5MF, ATP5MF-PTCD1, ATP5MG, ATP5MJ, ATP5MK, ATP5PB, ATP5PF, ATP6AP1L, ATP6V0A1, ATP6V0B, ATP6V0D1,
ATP6V1C1, ATP6V1D, ATP6V1G1, ATP6V1G2, ATP6V1G2-DDX39B, ATP7B, ATP9A, ATPAF1, ATPAF2, ATPSCKMT, ATR, ATRAID, ATRN, ATRX, ATXN3, ATXN7, ATXN7L3, ATXN7L3B, AUH, AUP1, AURKA, AURKAIP1, AUTS2, AVIL, AXDND1,
AXIN2, AXL, AZIN1, AZIN2, B3GAT3, B3GNT4, B4GALT2, B4GALT3, B4GALT4, B4GALT7, B4GAT1, B9D1, BABAM1, BABAM2, BACH1, BAG5, BAG6, BAHCC1, BAIAP2, BAMBI, BANF1, BANP, BAP1, BARD1, BAZ1B,
BAZ2A, BAZ2B, BBC3, BBIP1, BBLN, BBS1, BBS9, BBX, BCAP29, BCAR1, BCAR3, BCAS2, BCAS3, BCAT1, BCAT2, BCCIP, BCKDHA, BCL11A, BCL2L1, BCL2L11, BCL2L12, BCL2L2, BCL3, BCL6, BCL7A,
BCL9, BCL9L, BCLAF1, BCORL1, BCS1L, BDH1, BDH2, BDKRB2, BDNF, BECN1, BEGAIN, BEND3, BEND5, BEND6, BEST3, BEX3, BFAR, BFSP1, BHLHE40, BICD2, BICRAL, BID, BIN1, BIRC2, BIVM,
BLCAP, BLM, BLOC1S1, BLOC1S2, BLOC1S3, BLOC1S4, BLOC1S5, BLOC1S5-TXNDC5, BLOC1S6, BLZF1, BMAL1, BMERB1, BMF, BMI1, BMP1, BMP4, BMS1, BNC2, BNIP1, BNIP2, BNIP3L, BOC, BOD1, BOK, BOLA1,
BORA, BORCS5, BORCS7, BORCS7-ASMT, BORCS8, BPGM, BPHL, BPNT1, BPTF, BRAT1, BRD1, BRD2, BRD3, BRD3OS, BRD7, BRD8, BRF2, BRIP1, BRIX1, BRK1, BROX, BRPF1, BRSK1, BRWD1, BRWD3,
BSCL2, BSDC1, BTAF1, BTBD1, BTBD10, BTBD19, BTBD3, BTD, BTF3, BTG1, BTK, BTN2A1, BTN3A1, BTN3A2, BTN3A3, BTRC, BUB1, BUB1B, BUB3, BUD23, BUD31, BYSL, BZW1, BZW2, C10orf143,
C11orf65, C11orf68, C11orf71, C11orf98, C12orf43, C12orf57, C12orf76, C14orf119, C14orf93, C15orf40, C16orf46, C16orf95, C17orf100, C17orf75, C18orf21, C18orf32, C19orf12, C19orf25, C19orf38, C19orf44, C19orf47, C19orf48P, C19orf53, C19orf81, C1D,
C1GALT1C1L, C1orf116, C1orf122, C1orf159, C1orf174, C1orf198, C1orf21, C1orf216, C1orf226, C1orf53, C1orf74, C1QBP, C1QL3, C1QL4, C1QTNF6, C1R, C1RL, C2, C21orf58, C22orf46P, C2CD2L, C2CD5, C2orf42, C2orf68, C2orf76,
C3orf36, C3orf38, C3orf62, C4orf36, C4orf46, C5AR1, C5orf15, C5orf22, C6orf120, C6orf141, C6orf47, C6orf52, C6orf58, C6orf62, C7orf25, C8G, C8orf33, C8orf44, C8orf76, C9, C9orf43, C9orf57, C9orf85, CA11, CA13,
CAAP1, CAB39L, CABLES1, CABLES2, CABP1, CABYR, CACFD1, CACHD1, CACNA1C, CACNB1, CACNB3, CACNG2, CACTIN, CACUL1, CACYBP, CADPS, CAGE1, CALCOCO1, CALD1, CALHM3, CALM1, CALM2, CALM3, CALR, CALR3,
CAMK2D, CAMKMT, CAMSAP1, CAMSAP2, CAMTA1, CAMTA2, CAND1, CAND2, CANX, CAP1, CAPG, CAPN10, CAPN14, CAPN2, CAPNS1, CAPRIN1, CAPRIN2, CAPS2, CAPZA1, CAPZA2, CARD10, CARD8, CARD9, CARF, CARINH,
CARM1, CARS2, CASC3, CASP2, CASP6, CASP8, CASP9, CAST, CASTOR3P, CASZ1, CATSPERD, CATSPERE, CATSPERG, CAV1, CAVIN3, CBFB, CBLL1, CBLN3, CBR1, CBX1, CBX2, CBX3, CBX5, CBY1, CC2D2B,
CCAR1, CCAR2, CCDC102B, CCDC106, CCDC107, CCDC112, CCDC117, CCDC12, CCDC121, CCDC122, CCDC124, CCDC126, CCDC13, CCDC142, CCDC146, CCDC15, CCDC150, CCDC159, CCDC163, CCDC169, CCDC171, CCDC174, CCDC18, CCDC191, CCDC24,
CCDC28B, CCDC40, CCDC43, CCDC47, CCDC51, CCDC57, CCDC59, CCDC6, CCDC66, CCDC7, CCDC71L, CCDC77, CCDC8, CCDC82, CCDC83, CCDC85A, CCDC85C, CCDC87, CCDC88A, CCDC9, CCDC90B, CCDC97, CCDC9B, CCM2, CCN2,
CCNB1, CCNC, CCND1, CCND2, CCND3, CCNG2, CCNI, CCNJ, CCNJL, CCNL1, CCNQ, CCNT1, CCNT2, CCPG1, CCR10, CCS, CCT2, CCT3, CCT4, CCT5, CCT6A, CCT6B, CCT7, CCT8, CCZ1,
CCZ1B, CD109, CD151, CD164, CD22, CD24, CD276, CD2AP, CD2BP2, CD34, CD46, CD55, CD68, CD82, CDC123, CDC14A, CDC14B, CDC16, CDC25B, CDC25C, CDC26, CDC27, CDC34, CDC37, CDC37L1,
CDC40, CDC42, CDC42EP2, CDC42EP3, CDC42EP4, CDC42SE1, CDC45, CDC6, CDC73, CDCA2, CDCA3, CDCA7L, CDH6, CDIP1, CDIPT, CDK1, CDK10, CDK11A, CDK12, CDK14, CDK17, CDK19, CDK2AP1, CDK4, CDK5,
CDK5R1, CDK5RAP1, CDK5RAP2, CDK5RAP3, CDK6, CDK9, CDKL3, CDKN1A, CDKN1B, CDKN2A, CDKN2D, CDKN3, CDNF, CDON, CDR2, CDR2L, CDS1, CDYL2, CEACAM1, CEACAM19, CEBPG, CELF1, CELF3, CELSR1, CELSR3,
CEMIP, CENPC, CENPH, CENPM, CENPN, CENPO, CENPP, CENPS, CENPS-CORT, CENPT, CENPU, CENPW, CENPX, CEP120, CEP126, CEP128, CEP135, CEP164, CEP170, CEP170B, CEP192, CEP250, CEP290, CEP350, CEP41,
CEP44, CEP57, CEP57L1, CEP63, CEP70, CEP78, CEP95, CEP97, CERKL, CETN3, CFAP20, CFAP210, CFAP276, CFAP298, CFAP298-TCP10L, CFAP418, CFAP45, CFAP61, CFAP68, CFAP70, CFAP77, CFAP96, CFAP97, CFAP99, CFB,
CFDP1, CFL1, CFLAR, CFTR, CGGBP1, CGRRF1, CHAMP1, CHCHD1, CHCHD2, CHCHD3, CHCHD4, CHCHD7, CHD1, CHD1L, CHD2, CHD3, CHD7, CHD8, CHD9, CHIT1, CHKA, CHML, CHMP1B, CHMP2A, CHMP3,
CHMP4B, CHMP4C, CHMP6, CHMP7, CHN2, CHP1, CHRAC1, CHRM4, CHRNA1, CHRNA3, CHRNB1, CHRNB4, CHRNE, CHST12, CHTOP, CHUK, CIAO2A, CIB2, CIBAR1, CIC, CILK1, CIMIP6, CINP, CIPC, CIRBP,
CISD1, CISD2, CISH, CITED2, CIZ1, CKAP5, CKS1B, CKS2, CLASP1, CLASP2, CLASRP, CLCC1, CLCF1, CLCN3, CLCN6, CLCN7, CLDN12, CLDN23, CLDN6, CLDN7, CLEC16A, CLHC1, CLIC4, CLIP1, CLIP2,
CLIP3, CLK1, CLK2, CLK3, CLMP, CLN5, CLN6, CLN8, CLNS1A, CLP1, CLPB, CLPTM1, CLPTM1L, CLPX, CLSPN, CLTA, CLTC, CLUH, CMBL, CMC1, CMC2, CMC4, CMIP, CMKLR1, CMPK1,
CMSS1, CMTM3, CMTM7, CMTR2, CNBD2, CNBP, CNIH1, CNIH3, CNIH4, CNNM2, CNNM4, CNOT1, CNOT12, CNOT2, CNOT4, CNOT6, CNOT7, CNOT8, CNP, CNPPD1, CNPY2, CNPY3, CNPY4, CNST, CNTD1,
CNTN2, CNTNAP1, CNTNAP2, CNTRL, COA1, COA3, COA4, COA6, COA7, COA8, COASY, COBLL1, COG2, COG7, COG8, COIL, COL12A1, COL17A1, COL1A1, COL4A1, COL4A2, COL4A5, COL4A6, COL6A1, COL6A2,
COL7A1, COL9A2, COMMD1, COMMD10, COMMD2, COMMD3, COMMD3-BMI1, COMMD4, COMMD5, COMMD6, COMMD7, COMMD9, COMT, COPA, COPB1, COPE, COPS2, COPS4, COPS5, COPS6, COPS7A, COPS7B, COPS8, COPS9, COQ10A,
COQ10B, COQ4, COQ6, COQ7, COQ8A, COQ8B, CORO1C, COTL1, COX11, COX14, COX15, COX16, COX17, COX19, COX20, COX5A, COX5B, COX6B1, COX6C, COX7A2, COX7A2L, COX7C, COXFA4, CPA4, CPAP,
CPD, CPE, CPEB1, CPEB3, CPEB4, CPED1, CPLANE1, CPNE2, CPOX, CPPED1, CPSF2, CPSF3, CPSF4, CPSF7, CPT1A, CRAMP1, CRBN, CRCP, CREB3, CREB3L2, CREB3L4, CREB5, CRIP2, CRIPAK, CRISPLD2,
CRKL, CRLS1, CRMP1, CRNKL1, CRTC2, CRTC3, CRYBA1, CRYBG3, CRYL1, CRYZL1, CS, CSE1L, CSGALNACT2, CSKMT, CSMD2, CSNK1A1, CSNK1D, CSNK1E, CSNK1G3, CSNK2A1, CSNK2A2, CSNK2B, CSPP1, CSRNP2, CSRP2,
CSTF1, CSTF3, CSTPP1, CT45A1, CTBP2, CTBS, CTC1, CTDSP1, CTDSP2, CTDSPL2, CTH, CTHRC1, CTIF, CTNNA1, CTNNB1, CTNND1, CTNND2, CTNS, CTPS1, CTR9, CTSA, CTSC, CTSO, CTTNBP2NL, CTU1,
CTU2, CUEDC1, CUEDC2, CUL2, CUL3, CUL4A, CUL4B, CUL5, CUL7, CUTA, CUTC, CUX1, CUZD1, CWC15, CWC22, CWC25, CWC27, CWF19L2, CXCL17, CXXC1, CXXC4, CYB561A3, CYB561D1, CYB5B, CYB5D1,
CYB5D2, CYB5R3, CYBC1, CYLD, CYP11A1, CYP1B1, CYP20A1, CYP27A1, CYP27C1, CYP2S1, CYP2W1, CYP4B1, CYREN, CYTH1, CYTH2, CZIB, DAB2, DAB2IP, DACT3, DAGLB, DALRD3, DAO, DAP, DAP3, DARS1,
DAXX, DAZAP1, DAZAP2, DBF4, DBF4B, DBI, DBN1, DBP, DCAF1, DCAF11, DCAF12, DCAF13, DCAF15, DCAF16, DCAF5, DCAF6, DCAF7, DCAF8, DCAKD, DCBLD1, DCD, DCHS2, DCK, DCLRE1A, DCLRE1B,
DCP1A, DCP1B, DCPH1, DCTN1, DCTN2, DCTN4, DCTN5, DCTN6, DCUN1D3, DCUN1D5, DDA1, DDAH2, DDB1, DDHD1, DDIT4, DDN, DDR1, DDRGK1, DDX1, DDX11, DDX17, DDX18, DDX19A, DDX19B, DDX21,
DDX23, DDX24, DDX27, DDX31, DDX39B, DDX3X, DDX41, DDX42, DDX46, DDX47, DDX49, DDX5, DDX50, DDX51, DDX52, DDX54, DDX55, DDX6, DDX60, DDX60L, DECR1, DEDD2, DEF8, DEK, DELE1,
DENND1A, DENND1B, DENND2A, DENND2B, DENND3, DENND4B, DENND6A, DENND6B, DENR, DEPDC1B, DEPDC4, DERA, DESI1, DESI2, DET1, DFFA, DGAT2, DGCR8, DGKA, DGKD, DGKI, DGLUCY, DGUOK, DHCR7, DHDDS,
DHFR, DHFR2, DHODH, DHPS, DHRS13, DHRS4L2, DHRSX, DHTKD1, DHX15, DHX29, DHX30, DHX32, DHX33, DHX35, DHX36, DHX38, DHX40, DHX8, DHX9, DIABLO, DIAPH1, DICER1, DIDO1, DIP2A, DIP2B,
DIP2C, DIS3, DIS3L2, DISP3, DIXDC1, DKK1, DKKL1, DLD, DLEC1, DLEU1, DLG1, DLG2, DLG4, DLG5, DLGAP4, DLL1, DLL3, DLST, DLX1, DMAC2, DMAC2L, DMAP1, DMRT2, DMRTA2, DMTF1,
DMWD, DNAAF10, DNAAF19, DNAAF3, DNAAF4, DNAAF5, DNAH1, DNAH2, DNAH5, DNAI4, DNAI7, DNAJA1, DNAJA2, DNAJB11, DNAJB12, DNAJB14, DNAJB4, DNAJB5, DNAJB6, DNAJB9, DNAJC11, DNAJC14, DNAJC16, DNAJC17, DNAJC18,
DNAJC24, DNAJC25, DNAJC25-GNG10, DNAJC27, DNAJC28, DNAJC30, DNAJC7, DNAL1, DNALI1, DNASE1L1, DNLZ, DNM1, DNM1L, DNM2, DNMBP, DNMT1, DNTTIP1, DNTTIP2, DOC2A, DOCK4, DOCK5, DOCK7, DOCK9, DOHH, DOLPP1,
DONSON, DOP1B, DORIP1, DOT1L, DPAGT1, DPEP1, DPF3, DPH1, DPH3, DPH5, DPH6, DPH7, DPM1, DPM2, DPM3, DPP3, DPP8, DPP9, DPY19L4, DPYSL3, DR1, DRAP1, DRAXIN, DRC2, DRC3,
DRC4, DRC8, DRC9, DRD5, DRG1, DRG2, DROSHA, DSCC1, DSE, DSG3, DSN1, DST, DSTYK, DTD1, DTL, DTWD1, DTX2, DTX4, DUS1L, DUS2, DUSP1, DUSP10, DUSP12, DUSP16, DUSP19,
DUSP4, DVL2, DVL3, DXO, DYNC1I2, DYNC1LI1, DYNC1LI2, DYNC2H1, DYNC2I1, DYNC2I2, DYNC2LI1, DYNLL1, DYNLL2, DYNLRB1, DYNLRB2, DYNLT2, DYNLT4, DYNLT5, DYRK1A, DYRK2, DYRK3, DYRK4, DZANK1, DZIP1, E2F4,
E2F6, EAF1, EAF2, EAPP, EBAG9, EBF1, EBPL, ECD, ECE2, ECHDC1, ECHDC2, ECHS1, ECI1, ECI2, ECSIT, EDA2R, EDC3, EDC4, EDEM1, EDEM2, EDF1, EDIL3, EDN1, EDRF1, EED,
EEF1A1, EEF1AKMT2, EEF1AKMT3, EEF1AKMT4, EEF1AKMT4-ECE2, EEF1D, EEF1G, EEF2, EEF2K, EEFSEC, EEIG2, EEPD1, EFCAB11, EFCAB13, EFCAB5, EFCAB6, EFCAB7, EFNA1, EFNA3, EFNA4, EFNA5, EFR3A, EFTUD2, EHD1, EHD2,
EHD3, EHHADH, EHMT1, EHMT2, EI24, EIF1, EIF1AD, EIF1AX, EIF1B, EIF2A, EIF2AK1, EIF2AK2, EIF2AK3, EIF2AK4, EIF2B1, EIF2B3, EIF2B4, EIF2B5, EIF2D, EIF2S1, EIF2S2, EIF2S3, EIF3B, EIF3D, EIF3E,
EIF3F, EIF3G, EIF3H, EIF3I, EIF3L, EIF4A1, EIF4A2, EIF4A3, EIF4E2, EIF4E3, EIF4EBP2, EIF4ENIF1, EIF4G1, EIF4G2, EIF4G3, EIF4H, EIF5, EIF5A, EIF5B, EIF6, ELAC1, ELAC2, ELAPOR1, ELAVL1, ELAVL2,
ELF1, ELF2, ELF3, ELL2, ELMOD2, ELMOD3, ELOC, ELOF1, ELOVL1, ELOVL3, ELP1, ELP2, ELP6, EMC1, EMC10, EMC3, EMC4, EMC6, EMC7, EME1, EME2, EMG1, EMILIN1, EMILIN2, EML1,
EML2, EML5, EML6, EMP1, EMSY, ENAH, ENC1, ENDOD1, ENDOG, ENDOV, ENKD1, ENO1, ENO3, ENOPH1, ENOX2, ENPP3, ENTHD1, ENTPD6, ENTREP3, ENY2, EOGT, EPB41L1, EPB41L4B, EPC1, EPCAM,
EPHA2, EPHB4, EPHB6, EPHX1, EPHX4, EPM2AIP1, EPS15, EPS8, EPSTI1, ERBB2, ERBIN, ERC1, ERCC1, ERCC2, ERCC4, ERCC5, ERCC6L, ERCC6L2, ERCC8, EREG, ERGIC3, ERH, ERI2, ERLEC1, ERLIN1,
ERLIN2, ERMAP, ERMARD, ERO1A, ERO1B, ERP44, ERRFI1, ERV3-1, ERVK3-1, ESF1, ESPL1, ESPN, ESR2, ESRP2, ESRRA, ESRRG, ESS2, ESYT1, ETF1, ETFA, ETFDH, ETFRF1, ETHE1, ETNK1, ETV2,
ETV4, ETV6, EVI2B, EVI5, EVI5L, EVL, EVPLL, EWSR1, EXD1, EXD2, EXD3, EXO1, EXO5, EXOC2, EXOC5, EXOC6B, EXOSC1, EXOSC2, EXOSC3, EXOSC4, EXOSC5, EXOSC6, EXOSC8, EXOSC9, EXT1,
EXTL3, EYA1, EYA2, EYA3, EYA4, EZH2, EZR, F3, F8, FAAP20, FABP3, FADD, FADS1, FADS2, FAIM, FAM107B, FAM117A, FAM120B, FAM131A, FAM133B, FAM13A, FAM13C, FAM149B1, FAM156A, FAM161A,
FAM161B, FAM162A, FAM168A, FAM168B, FAM169A, FAM174A, FAM187A, FAM193A, FAM193B, FAM20B, FAM20C, FAM216A, FAM220A, FAM222B, FAM227A, FAM227B, FAM228B, FAM234A, FAM3C, FAM43A, FAM47E, FAM53B, FAM53C, FAM76A, FAM76B,
FAM81A, FAM89B, FAM8A1, FAN1, FANCA, FANCC, FANCD2, FANCG, FARP1, FARS2, FARSB, FASTK, FASTKD3, FASTKD4, FASTKD5, FAT1, FAT3, FBL, FBLIM1, FBN1, FBRS, FBXL12, FBXL15, FBXL17, FBXL19,
FBXL20, FBXL3, FBXL4, FBXL5, FBXL7, FBXL8, FBXL9P, FBXO10, FBXO11, FBXO15, FBXO16, FBXO21, FBXO28, FBXO31, FBXO32, FBXO33, FBXO38, FBXO41, FBXO46, FBXO48, FBXO5, FBXO7, FBXO8, FBXW2, FBXW5,
FBXW7, FBXW8, FBXW9, FCHO2, FCHSD1, FCHSD2, FDPS, FDXACB1, FDXR, FECH, FEM1A, FEN1, FER, FERMT2, FERRY3, FETUB, FEZ2, FGD6, FGF13, FGF16, FGF19, FGF5, FGF8, FGF9, FGFR4,
FH, FHIT, FHL1, FHL2, FIBP, FICD, FIG4, FILIP1L, FIP1L1, FIRRM, FIS1, FIZ1, FKBP10, FKBP2, FKBP7, FKBPL, FKTN, FLCN, FLNA, FLNB, FLRT3, FLVCR1, FMC1, FMN2, FMNL2,
FN1, FNBP1L, FNBP4, FNDC3A, FNDC3B, FNIP1, FNIP2, FNTA, FNTB, FOS, FOSB, FOXA3, FOXC2, FOXD1, FOXF1, FOXG1, FOXJ2, FOXJ3, FOXK1, FOXK2, FOXL1, FOXN3, FOXN4, FOXP1, FOXP4,
FOXRED2, FPGS, FRA10AC1, FRAT1, FRAT2, FRG1, FRMD3, FRMD6, FRMPD3, FRMPD4, FRS2, FRS3, FSAF1, FSCN1, FSD1, FSIP1, FST, FTH1, FTL, FTO, FTSJ1, FTSJ3, FUBP1, FUNDC1, FUNDC2,
FURIN, FUS, FUZ, FXN, FXR2, FXYD5, FYRD1, FZD1, FZD2, FZD6, FZR1, G2E3, G3BP1, G3BP2, G6PC3, GAB1, GABARAP, GABBR2, GABPB1, GABPB2, GADD45A, GAL3ST4, GALC, GALE, GALK2,
GALM, GALNT1, GALNT10, GALNT11, GALNT12, GALT, GAMT, GANAB, GANC, GAP43, GAPDH, GAREM2, GARIN5A, GARNL3, GARS1, GART, GAS2, GAS2L1, GAS7, GATA6, GATAD1, GATAD2A, GATAD2B, GATB, GATC,
GBA1, GBF1, GCAT, GCC2, GCDH, GCFC2, GCK, GCLC, GCLM, GCN1, GCNT3, GCSH, GDE1, GDF11, GDF15, GDF5, GDF9, GDI2, GEM, GEMIN6, GEMIN7, GET3, GFI1B, GFM1, GFM2,
GFPT1, GFRA2, GGA1, GGA2, GGA3, GGCX, GGPS1, GGT7, GHDC, GHITM, GHR, GHRHR, GID4, GID8, GIGYF2, GIN1, GINS1, GINS3, GIPC2, GJC1, GK5, GKAP1, GLB1L, GLG1, GLI1,
GLI2, GLIPR1L2, GLIS1, GLMN, GLMP, GLO1, GLRX, GLRX2, GLRX3, GLT8D2, GLYCTK, GMDS, GMFB, GMPPA, GMPR2, GNAI1, GNAI2, GNAL, GNAS, GNB1, GNB2, GNB4, GNB5, GNE, GNG4,
GNL1, GNL3, GNL3L, GNPAT, GNPDA1, GNPDA2, GNPNAT1, GNPTAB, GNS, GOLGA1, GOLGA2, GOLGA3, GOLGA4, GOLGA8A, GOLGA8J, GOLGB1, GOLIM4, GOLM2, GOLPH3, GOLT1B, GON7, GOPC, GORAB, GORASP1, GORASP2,
GOSR1, GOSR2, GOT1, GOT2, GPALPP1, GPAT4, GPATCH4, GPBP1L1, GPC1, GPC2, GPD1L, GPD2, GPER1, GPHN, GPKOW, GPN1, GPN2, GPN3, GPR107, GPR108, GPR137, GPR146, GPR151, GPR156, GPR161,
GPR173, GPRC5A, GPSM2, GPSM3, GPT2, GPX1, GRAMD1A, GRAMD1B, GRB2, GREM1, GRHL2, GRHL3, GRIK4, GRIP1, GRIPAP1, GRK5, GRK6, GRPEL1, GRPEL2, GRWD1, GSDMA, GSDMC, GSDME, GSK3A, GSK3B,
GSN, GSPT1, GSR, GSS, GSTA4, GSTCD, GSTK1, GSTP1, GSTZ1, GTF2A1, GTF2A1L, GTF2A2, GTF2E1, GTF2F2, GTF2H1, GTF2H2C, GTF2H3, GTF2H4, GTF2I, GTF2IRD1, GTF3C2, GTF3C3, GTF3C5, GTF3C6, GTPBP1,
GTPBP10, GTPBP2, GTPBP3, GTPBP8, GUCD1, GUCY1A2, GUCY1B1, GUF1, GULP1, GUSB, GVQW3, GXYLT1, GXYLT2, GYPC, GYS1, H1-0, H1-2, H2AC11, H2AC25, H2AX, H2BC15, H2BC18, H2BC26, H2BC4, H3-3A,
H3C1, H4C1, H6PD, HABP2, HACD2, HACD3, HACL1, HACL2, HADHA, HADHB, HAPLN1, HAPSTR1, HARBI1, HARS1, HARS2, HASPIN, HAUS2, HAUS4, HAUS8, HAX1, HBP1, HBS1L, HCFC1, HCFC2, HDAC1,
HDAC11, HDAC2, HDAC5, HDAC8, HDDC3, HDGF, HDGFL3, HDHD2, HDHD3, HDIP1, HDLBP, HDX, HEATR5A, HEBP2, HECTD1, HECTD2, HEG1, HELQ, HEMK1, HENMT1, HERC3, HERPUD1, HES2, HES6, HEXA,
HEXD, HEXIM1, HEXIM2, HGS, HHAT, HHATL, HHEX, HIBADH, HIBCH, HIC1, HIF1AN, HIGD2A, HIKESHI, HINT2, HINT3, HIP1R, HIPK1, HIPK2, HIPK3, HIRA, HIRIP3, HIVEP1, HJV, HK1, HLA-DOB,
HLF, HLTF, HM13, HMBOX1, HMCES, HMCN1, HMG20B, HMGA1, HMGB1, HMGCR, HMGCS2, HMGN1, HMGN3, HMGN4, HMGXB3, HMGXB4, HMMR, HMOX1, HNF4A, HNRNPA1, HNRNPA2B1, HNRNPA3, HNRNPAB, HNRNPC, HNRNPD,
HNRNPDL, HNRNPH1, HNRNPH3, HNRNPK, HNRNPLL, HNRNPR, HNRNPU, HNRNPUL1, HNRNPUL2, HNRNPUL2-BSCL2, HOMER3, HOMEZ, HOOK2, HORMAD1, HOXA1, HOXA2, HOXA3, HOXA4, HOXA7, HOXB2, HP1BP3, HPCAL1, HPF1, HPS3, HPS4,
HPS5, HPSE, HRAS, HRH1, HROB, HS2ST1, HS3ST3B1, HS6ST1, HSBP1, HSD11B1L, HSD17B11, HSD17B12, HSDL2, HSF2BP, HSP90AA1, HSP90AB1, HSP90B1, HSPA13, HSPA14, HSPA1A, HSPA1B, HSPA2, HSPA4, HSPA5, HSPA6,
HSPA8, HSPA9, HSPB1, HSPB6, HSPB9, HSPBAP1, HSPBP1, HSPD1, HSPE1, HSPE1-MOB4, HSPG2, HSPH1, HTATIP2, HTD2, HTR5A, HTRA2, HUS1, HVCN1, HYAL2, HYAL3, HYCC2, HYKK, HYOU1, HYPK, IAH1,
IARS1, IARS2, IBA57, ICAM4, ICE1, ICE2, IDH1, IDH2, IDH3A, IDH3B, IDH3G, IDI1, IDS, IER2, IER3, IER5, IER5L, IFI16, IFI27L1, IFI30, IFI35, IFI6, IFITM10, IFITM3, IFNAR2,
IFNGR2, IFNLR1, IFRD1, IFRD2, IFT122, IFT172, IFT20, IFT22, IFT46, IFT52, IFT56, IFT70A, IFT74, IFT88, IFTAP, IGDCC3, IGF2BP2, IGF2BP3, IGF2R, IGHMBP2, IGLV3-19, IGSF9, IKBIP, IKZF2, IKZF4,
IKZF5, IL15, IL17B, IL17D, IL17RD, IL1RAP, IL31RA, IL32, IL34, IL4I1, IL5, IL5RA, IL6ST, ILF2, ILF3, ILK, IMMP2L, IMMT, IMP4, IMPACT, IMPDH2, INAVA, INCA1, INCENP, ING1,
ING4, ING5, INIP, INKA2, INMT, INMT-MINDY4, INO80, INO80B, INO80B-WBP1, INO80C, INO80E, INPP1, INPP5E, INPP5F, INPPL1, INSM1, INSM2, INSR, INTS1, INTS10, INTS12, INTS14, INTS4, INTS5, INTS6,
INTS7, INTS9, INTU, INVS, IP6K1, IP6K2, IPO11, IPO13, IPO4, IPO9, IPPK, IQCB1, IQCH, IQSEC1, IRAG1, IRAK1, IRAK3, IRAK4, IREB2, IRF2, IRF2BP1, IRF3, IRF6, IRF9, IRGQ,
ISCA1, ISCU, ISG20, ISL2, ISOC2, ISY1, ITCH, ITFG2, ITGA7, ITGAE, ITGB1, ITGB1BP1, ITGB2, ITGB3BP, ITGB4, ITGB5, ITGB8, ITIH4, ITK, ITPKA, ITPKC, ITPR1, ITPR2, ITPR3, ITPRID2,
ITPRIP, ITSN1, IVD, IZUMO1, IZUMO4, JADE2, JAG1, JAGN1, JAKMIP2, JAM2, JARID2, JKAMP, JMJD1C, JMJD4, JMJD8, JOSD2, JPT1, JRK, JUN, JUNB, JUND, JUP, KANK1, KANK2, KANSL1,
KANSL1L, KANSL2, KANSL3, KANTR, KARS1, KASH5, KAT14, KAT2A, KAT2B, KAT5, KAT6A, KAT6B, KAT7, KATNAL1, KATNAL2, KATNB1, KAZN, KBTBD2, KBTBD3, KBTBD4, KBTBD6, KBTBD7, KCMF1, KCNAB1, KCNAB2,
KCNB2, KCNH8, KCNK9, KCNQ1, KCTD1, KCTD10, KCTD15, KCTD17, KCTD18, KCTD20, KCTD21, KCTD3, KCTD5, KCTD9, KDELR1, KDELR2, KDM1A, KDM2A, KDM2B, KDM3A, KDM3B, KDM4A, KDM4B, KDM4C, KDM4D,
KDM5A, KDM5B, KDM5C, KDM5D, KDM6B, KDM8, KDSR, KGD4, KHDC1, KHDC4, KHDRBS1, KHNYN, KHSRP, KIAA0232, KIAA0319, KIAA0586, KIAA0753, KIAA1143, KIAA1191, KIAA1217, KIAA1328, KIAA1614, KIAA1671, KIAA1755, KIAA1958,
KIDINS220, KIF13A, KIF15, KIF1C, KIF20A, KIF20B, KIF21A, KIF22, KIF3B, KIF3C, KIF5B, KIF7, KIF9, KIFBP, KIFC2, KIFC3, KIN, KITLG, KLC1, KLF11, KLF3, KLF4, KLF6, KLF7, KLHDC10,
KLHDC2, KLHDC3, KLHDC4, KLHDC8A, KLHDC8B, KLHL12, KLHL17, KLHL18, KLHL2, KLHL20, KLHL21, KLHL23, KLHL24, KLHL25, KLHL27, KLHL28, KLHL9, KLK13, KLK6, KLLN, KMT2A, KMT2B, KMT2C, KMT2D, KMT2E,
KMT5A, KMT5B, KMT5C, KNL1, KNSTRN, KNTC1, KPNA2, KPNA4, KPNA5, KPNB1, KRABD1, KRABD2, KRABD4, KRABD5, KRAS, KRCC1, KRIT1, KRR1, KRT10, KRT10-AS1, KRT15, KRT17, KRT6A, KRT7, KRT8,
KRT80, KRT86, KRTAP3-1, KRTAP5-11, KRTCAP2, KSR1, KTI12, KTN1, KXD1, KYAT1, L2HGDH, L3HYPDH, L3MBTL2, L3MBTL3, LACC1, LACTB, LAGE3, LAMA2, LAMA3, LAMB1, LAMC1, LAMTOR1, LAMTOR2, LAMTOR3, LAMTOR4,
LAPTM4A, LARP1, LARP1B, LARP4B, LARP7, LARS1, LARS2, LASP1, LATS1, LBHD1, LBR, LCA5, LCN2, LCN8, LCOR, LDB1, LDHB, LDHD, LDLR, LEF1, LEMD1, LEMD2, LENEP, LENG8, LEPROTL1,
LETM1, LETMD1, LFNG, LGALS1, LGALS3BP, LGALS8, LGMN, LHFPL2, LHFPL5, LHPP, LIAS, LIFR, LIG1, LIMD1, LIMD2, LIMS1, LIN37, LIN54, LINS1, LIPA, LIPE, LIPG, LIPT1, LIPT2, LLPH,
LMAN2, LMBR1L, LMBRD2, LMNA, LMNB1, LMO4, LMO7, LNP1, LNPEP, LNX2, LONP1, LONP2, LONRF1, LOX, LOXL1, LOXL2, LPAR1, LPAR2, LPGAT1, LPIN1, LPXN, LRATD2, LRBA, LRCH3, LRFN4,
LRFN5, LRIG1, LRIG2, LRIG3, LRP1, LRP10, LRP12, LRP2BP, LRP3, LRP6, LRPPRC, LRRC1, LRRC14, LRRC23, LRRC27, LRRC37A3, LRRC40, LRRC41, LRRC45, LRRC46, LRRC47, LRRC49, LRRC57, LRRC58, LRRC59,
LRRC75A, LRRC8A, LRRC8B, LRRC8D, LRRFIP2, LRRIQ1, LRRK2, LRSAM1, LRTOMT, LSG1, LSM10, LSM14A, LSM3, LSM5, LSM7, LSM8, LTA4H, LTAP1, LTBP1, LTBR, LTF, LTN1, LTO1, LTV1, LUC7L,
LUC7L2, LUC7L3, LUZP1, LVRN, LYPD5, LYPLAL1, LYRM1, LYRM4, LYRM7, LYRM9, LYSMD1, LYSMD3, LYST, LZIC, LZTR1, LZTS1, LZTS2, LZTS3, MACF1, MACO1, MACROH2A1, MAD1L1, MAD2L1BP, MAD2L2, MADCAM1,
MAEA, MAF1, MAGEF1, MAGI3, MAGOH, MAIP1, MALSU1, MAML2, MAML3, MAN2A2, MAN2C1, MANBA, MANBAL, MANF, MAP1B, MAP1LC3B, MAP2K3, MAP2K4, MAP2K5, MAP2K6, MAP2K7, MAP3K10, MAP3K11, MAP3K12, MAP3K13,
MAP3K20, MAP3K3, MAP3K7, MAP3K9, MAP4, MAP4K3, MAP4K4, MAP4K5, MAPK10, MAPK14, MAPK1IP1L, MAPK6, MAPK7, MAPK8, MAPKAP1, MAPKAPK2, MAPKAPK3, MAPKAPK5, MAPKBP1, MAPRE2, MAPT, MARCHF4, MARCHF6, MARCHF7, MARCKS,
MARF1, MARK2, MARK4, MASP2, MAST2, MAST4, MASTL, MAT2A, MAT2B, MATCAP1, MATR3, MAU2, MAZ, MB, MBD3, MBD6, MBIP, MBOAT2, MBP, MBTD1, MBTPS2, MC1R, MCAM, MCAT, MCCC1,
MCEE, MCF2, MCF2L, MCF2L2, MCL1, MCM3AP, MCM4, MCM7, MCM8, MCM9, MCMBP, MCMDC2, MCOLN1, MCRIP2, MCRS1, MCTS1, MDC1, MDFIC, MDGA1, MDH1, MDM2, MDM4, MDS2, ME1, ME2,
MEA1, MEAF6, MEAK7, MECOM, MED1, MED11, MED12, MED12L, MED13L, MED14, MED15, MED16, MED17, MED18, MED19, MED20, MED21, MED22, MED23, MED24, MED25, MED26, MED28, MED29, MED30,
MED31, MED4, MED6, MED7, MED8, MED9, MEF2A, MEF2B, MEF2D, MEGF8, MEGF9, MEIG1, MEIS1, MEIS2, MELTF, MEN1, MEPCE, MESD, METAP1D, METAP2, METTL1, METTL13, METTL15, METTL16, METTL18,
METTL25, METTL26, METTL2B, METTL3, METTL4, METTL6, METTL9, MEX3A, MEX3B, MEX3C, MFAP1, MFAP3L, MFAP4, MFF, MFGE8, MFN1, MFN2, MFSD1, MFSD11, MFSD12, MGA, MGAT4B, MGAT5, MGAT5B, MGME1,
MGRN1, MGST2, MGST3, MIA3, MIB1, MICOS13, MICU1, MICU2, MIDEAS, MIDN, MIEF1, MIF, MIF4GD, MIGA1, MIGA2, MINDY1, MINDY2, MINPP1, MIOS, MIPEP, MIPOL1, MIR9-1HG, MIS18BP1, MISFA, MITD1,
MIX23, MKKS, MKLN1, MKNK2, MKRN2, MKRN2OS, MKS1, MLEC, MLF2, MLH1, MLH3, MLLT1, MLLT6, MLST8, MMAB, MMACHC, MMADHC, MMP1, MMP14, MMP16, MMP2, MMP24OS, MMS22L, MN1, MNAT1,
MND1, MNT, MOB1B, MOB3A, MOB4, MOCOS, MOCS3, MOGS, MOK, MON1A, MON2, MORC2, MORC3, MORF4L1, MORN1, MOSPD1, MOSPD3, MPC1, MPC2, MPDU1, MPDZ, MPHOSPH10, MPHOSPH6, MPI, MPLKIP,
MPND, MPP7, MPV17, MPV17L2, MPZL1, MPZL3, MRAS, MRFAP1, MRFAP1L1, MRNIP, MRO, MROH8, MRPL1, MRPL10, MRPL11, MRPL12, MRPL13, MRPL15, MRPL16, MRPL18, MRPL20, MRPL21, MRPL24, MRPL27, MRPL28,
MRPL3, MRPL30, MRPL32, MRPL33, MRPL35, MRPL39, MRPL4, MRPL40, MRPL41, MRPL43, MRPL44, MRPL45, MRPL46, MRPL47, MRPL48, MRPL50, MRPL51, MRPL53, MRPL54, MRPL58, MRPL9, MRPS10, MRPS11, MRPS12, MRPS14,
MRPS15, MRPS16, MRPS18A, MRPS18B, MRPS18C, MRPS2, MRPS22, MRPS23, MRPS24, MRPS27, MRPS28, MRPS30, MRPS31, MRPS33, MRPS34, MRPS35, MRPS6, MRPS7, MRTFA, MRTO4, MSANTD2, MSANTD3, MSH3, MSI1, MSI2,
MSL1, MSL2, MSL3, MST1, MSTO1, MSX2, MTA2, MTBP, MTCH1, MTCL3, MTDH, MTERF1, MTERF4, MTF1, MTF2, MTFR1, MTFR1L, MTFR2, MTG1, MTHFD1, MTHFD2, MTHFD2L, MTHFR, MTHFS, MTIF2,
MTIF3, MTLN, MTMR10, MTMR11, MTMR14, MTMR2, MTMR4, MTMR9, MTO1, MTOR, MTPAP, MTR, MTREX, MTRF1, MTRFR, MTRR, MTSS1, MTTP, MTUS1, MTX1, MTX2, MTX3, MUC1, MUL1, MUS81,
MUSTN1, MUTYH, MVB12A, MVB12B, MVK, MXD1, MXD4, MXRA7, MXRA8, MYB, MYBBP1A, MYC, MYCBP2, MYCBPAP, MYD88, MYEF2, MYG1, MYH10, MYL11, MYL12A, MYL12B, MYL6, MYLK3, MYNN, MYO10,
MYO15A, MYO1B, MYO1E, MYO5C, MYO9A, MYO9B, MYOF, MYOG, MYPOP, MYRFL, MYT1, MZF1, MZT1, N4BP1, N4BP2L2, NAA16, NAA20, NAA25, NAA38, NAA60, NAA80, NAB2, NABP1, NABP2, NACA
